Relations of Homo sapiens ANKFN1 in MSigDB transcription factor motif sets, through Pathway Commons

ANKFN1 has its expression controlled by LEF1; NF1; RELA; RFX1.